# RELA (RELA proto-oncogene, NF-kB subunit) (part 10 of 15)

Organism: Homo sapiens
Source: GTRD 20.06
Method: at least one ChIP-seq meta-cluster of the factor in the promoter, -1000 to +100 bp from the transcription start site

Bound genes, continued:
INTS10, INTS11, INTS12, INTS13, INTS14, INTS15, INTS2, INTS3, INTS4, INTS5, INTS6, INTS6-AS1, INTS6L, INTS6L-AS1, INTS6P1, INTS7, INTS8, INTS9, INTU, INVS, IP6K1, IP6K2, IP6K3, IPCEF1, IPMK,
IPO11, IPO13, IPO4, IPO5, IPO7, IPO8, IPO9, IPO9-AS1, IPPK, IQANK1, IQCB1, IQCC, IQCE, IQCF2, IQCF3, IQCF4P, IQCF5, IQCH, IQCH-AS1, IQCK, IQCK-AS1, IQCN, IQGAP1, IQGAP2, IQGAP2-AS1,
IQGAP3, IQSEC1, IQSEC2, IQSEC3, IQSEC3P2, IQUB, IRAG1, IRAG1-AS1, IRAG2, IRAK1, IRAK1BP1, IRAK2, IRAK3, IRAK4, IREB2, IRF1, IRF2, IRF2-DT, IRF2BP1, IRF2BP2, IRF2BPL, IRF3, IRF4, IRF5, IRF6,
IRF7, IRF8, IRF9, IRGC, IRGM, IRGQ, IRS1, IRS2, IRS4, IRX1, IRX2, IRX3, IRX4, IRX5, IRX6, ISCA1, ISCA2, ISCU, ISCUP1, ISG15, ISG20, ISG20L2, ISL1, ISL1-DT, ISL2,
ISLR2, ISM1, ISM2, ISOC1, ISOC2, IST1, ISY1, ISY1-RAB43, ISYNA1, ITCH, ITFG1, ITFG2, ITFG2-AS1, ITGA1, ITGA10, ITGA11, ITGA2, ITGA2-AS1, ITGA2B, ITGA3, ITGA4, ITGA5, ITGA6, ITGA7, ITGA8,
ITGA9, ITGA9-AS1, ITGAD, ITGAE, ITGAL, ITGAM, ITGAV, ITGAX, ITGB1, ITGB1-DT, ITGB1BP1, ITGB1BP2, ITGB2, ITGB2-AS1, ITGB3, ITGB3BP, ITGB4, ITGB5, ITGB6, ITGB7, ITGB8, ITGB8-AS1, ITGBL1, ITIH1, ITIH2,
ITIH3, ITIH4, ITIH5, ITIH6, ITK, ITLN1, ITLN2, ITM2A, ITM2B, ITM2C, ITPA, ITPK1, ITPKA, ITPKB, ITPKB-IT1, ITPKC, ITPR1, ITPR1-DT, ITPR2, ITPR3, ITPRID1, ITPRID2, ITPRIP, ITPRIPL1, ITPRIPL2,
ITSN1, ITSN2, IVD, IVL, IVNS1ABP, IWS1, IYD, IZUMO1, IZUMO2, IZUMO4, JADE1, JADE2, JADE3, JAG1, JAG2, JAGN1, JAK1, JAK2, JAK3, JAKMIP1, JAKMIP1-DT, JAKMIP2, JAKMIP2-AS1, JAKMIP3, JAM2,
JAM3, JAML, JARID2, JARID2-AS1, JAZF1, JCAD, JCADP1, JCHAIN, JDP2, JKAMP, JMJD1C, JMJD1C-AS1, JMJD4, JMJD6, JMJD7, JMJD7-PLA2G4B, JMJD8, JMY, JOSD1, JOSD2, JPH1, JPH2, JPH3, JPH4, JPT1,
JPT2, JPX, JRK, JRKL, JSRP1, JTB, JTB-DT, JTBP1, JUN, JUNB, JUND, JUP, KALRN, KANK1, KANK1-AS1, KANK2, KANK3, KANK4, KANSL1, KANSL1-AS1, KANSL1L, KANSL2, KANSL3, KANTR, KARS1,
KARS1P1, KARS1P2, KASH5, KAT14, KAT2A, KAT2B, KAT5, KAT6A, KAT6B, KAT7, KAT7P1, KAT8, KATNA1, KATNAL1, KATNAL2, KATNB1, KATNBL1, KATNBL1P5, KATNIP, KAZALD1, KAZALD1-DT, KAZN, KBTBD11, KBTBD11-AS1, KBTBD11-OT1,
KBTBD12, KBTBD13, KBTBD2, KBTBD3, KBTBD4, KBTBD6, KBTBD6-DT, KBTBD7, KBTBD8, KC6, KC877392.1, KCMF1, KCNA1, KCNA10, KCNA2, KCNA4, KCNAB1, KCNAB1-AS1, KCNAB2, KCNAB3, KCNB1, KCNB2, KCNC1, KCNC3, KCNC4,
KCNC4-DT, KCND1, KCND2, KCND3, KCND3-AS1, KCND3-IT1, KCNE1, KCNE3, KCNE4, KCNF1, KCNG1, KCNG2, KCNG3, KCNG4, KCNH1, KCNH2, KCNH3, KCNH4, KCNH5, KCNH6, KCNH7, KCNH8, KCNIP1, KCNIP1-AS1, KCNIP1-OT1,
KCNIP2, KCNIP2-AS1, KCNIP3, KCNIP4, KCNJ1, KCNJ10, KCNJ11, KCNJ12, KCNJ14, KCNJ15, KCNJ16, KCNJ2, KCNJ2-AS1, KCNJ3, KCNJ5, KCNJ5-AS1, KCNJ6, KCNJ9, KCNK1, KCNK12, KCNK15, KCNK16, KCNK2, KCNK3, KCNK4,
KCNK4-CATSPERZ, KCNK5, KCNK6, KCNK7, KCNK9, KCNMA1, KCNMA1-AS1, KCNMB1, KCNMB2, KCNMB3, KCNMB4, KCNN1, KCNN2, KCNN3, KCNN4, KCNQ1, KCNQ1DN, KCNQ1OT1, KCNQ2, KCNQ3, KCNQ4, KCNQ5, KCNQ5-AS1, KCNQ5-IT1, KCNS1,
KCNS2, KCNS3, KCNT1, KCNT2, KCNU1, KCNV1, KCP, KCTD1, KCTD10, KCTD11, KCTD12, KCTD13, KCTD14, KCTD15, KCTD16, KCTD17, KCTD18, KCTD19, KCTD2, KCTD20, KCTD21, KCTD21-AS1, KCTD3, KCTD4, KCTD5,
KCTD6, KCTD7, KCTD8, KCTD9, KDELR1, KDELR2, KDELR3, KDF1, KDM1A, KDM1B, KDM2A, KDM2B, KDM3A, KDM3B, KDM4A, KDM4B, KDM4C, KDM4D, KDM5A, KDM5B, KDM5C, KDM5D, KDM6A, KDM6B, KDM7A,
KDM7A-DT, KDM8, KDR, KDSR, KDSR-DT, KEAP1, KEL, KF456478.1, KGD4, KHDC1, KHDC1-AS1, KHDC1L, KHDC3L, KHDC4, KHDRBS1, KHDRBS2, KHDRBS3, KHK, KHNYN, KHSRP, KHSRPP1, KIAA0040, KIAA0087, KIAA0232, KIAA0319,
KIAA0319L, KIAA0513, KIAA0586, KIAA0753, KIAA0825, KIAA0930, KIAA1143, KIAA1191, KIAA1191P2, KIAA1210, KIAA1217, KIAA1328, KIAA1328P1, KIAA1549, KIAA1549L, KIAA1586, KIAA1614, KIAA1671, KIAA1671-AS1, KIAA1755, KIAA1958, KIAA2012, KIAA2013, KIAA2013P1, KICS2,
KIDINS220, KIF11, KIF12, KIF13A, KIF13B, KIF14, KIF15, KIF16B, KIF17, KIF18A, KIF18B, KIF19, KIF1A, KIF1B, KIF1C, KIF20A, KIF20B, KIF21A, KIF21B, KIF22, KIF23, KIF23-AS1, KIF25, KIF26A, KIF26B,
KIF27, KIF2A, KIF2B, KIF2C, KIF3A, KIF3B, KIF3C, KIF4A, KIF4B, KIF5B, KIF5C, KIF6, KIF7, KIF9, KIFAP3, KIFBP, KIFC1, KIFC2, KIFC3, KILH, KIN, KIR2DL1, KIR2DL3, KIR2DL4, KIR2DP1,
KIR2DS4, KIR3DL2, KIR3DP1, KIR3DX1, KIRREL1, KIRREL2, KIRREL3, KIRREL3-AS2, KIRREL3-AS3, KISS1, KISS1R, KIT, KITLG, KIZ, KL, KLB, KLC1, KLC2, KLC3, KLC4, KLF10, KLF11, KLF13, KLF14, KLF15,
KLF16, KLF17P2, KLF2, KLF2-DT, KLF2P2, KLF3, KLF4, KLF4P1, KLF5, KLF6, KLF7, KLF8, KLF9, KLHDC1, KLHDC10, KLHDC2, KLHDC3, KLHDC4, KLHDC7A, KLHDC7B-DT, KLHDC8A, KLHDC8B, KLHDC9, KLHL1, KLHL11,
KLHL12, KLHL13, KLHL15, KLHL17, KLHL18, KLHL2, KLHL20, KLHL21, KLHL22, KLHL24, KLHL25, KLHL25P1, KLHL26, KLHL27, KLHL28, KLHL29, KLHL3, KLHL31, KLHL32, KLHL33, KLHL34, KLHL35, KLHL36, KLHL38, KLHL4,
KLHL40, KLHL41, KLHL42, KLHL5, KLHL6, KLHL6-AS1, KLHL7, KLHL8, KLHL9, KLK1, KLK10, KLK11, KLK14, KLK15, KLK2, KLK4, KLK6, KLK8, KLK9, KLKB1, KLKP1, KLLN, KLRC1, KLRC2, KLRC3,
KLRC4, KLRD1, KLRF1, KLRF2, KLRG1, KLRG2, KLRK1, KLRK1-AS1, KMO, KMT2A, KMT2B, KMT2C, KMT2D, KMT2E, KMT5A, KMT5AP2, KMT5AP3, KMT5B, KMT5C, KNCN, KNDC1, KNL1, KNOP1, KNSTRN, KNTC1,
KPLCE, KPNA1, KPNA2, KPNA3, KPNA4, KPNA5, KPNA6, KPNA7, KPNB1, KPNB1-DT, KPRP, KPTN, KRABD1, KRABD2, KRABD3, KRABD4, KRABD5, KRAS, KRCC1, KREMEN1, KREMEN2, KRI1, KRIT1, KRR1, KRT1,
KRT10, KRT10-AS1, KRT12, KRT13, KRT14, KRT15, KRT16, KRT16P6, KRT17, KRT17P3, KRT18, KRT18P13, KRT18P16, KRT18P17, KRT18P20, KRT18P23, KRT18P24, KRT18P25, KRT18P27, KRT18P29, KRT18P3, KRT18P31, KRT18P34, KRT18P35, KRT18P36,
KRT18P39, KRT18P4, KRT18P46, KRT18P5, KRT18P54, KRT18P55, KRT18P56, KRT18P57, KRT18P64, KRT18P65, KRT18P66, KRT18P67, KRT19, KRT19P2, KRT19P3, KRT2, KRT20, KRT222, KRT223P, KRT224P, KRT23, KRT27, KRT31, KRT32, KRT33A,
KRT33B, KRT34, KRT35, KRT36, KRT4, KRT42P, KRT5, KRT6A, KRT6B, KRT6C, KRT7, KRT7-AS, KRT72, KRT73-AS1, KRT74, KRT75, KRT78, KRT79, KRT8, KRT80, KRT81, KRT83, KRT85, KRT86, KRT87P,
KRT89P, KRT8P12, KRT8P14, KRT8P18, KRT8P20, KRT8P21, KRT8P22, KRT8P25, KRT8P3, KRT8P31, KRT8P32, KRT8P35, KRT8P36, KRT8P39, KRT8P41, KRT8P8, KRT8P9, KRT9, KRTAP1-1, KRTAP10-10, KRTAP10-12, KRTAP10-3, KRTAP10-5, KRTAP10-6, KRTAP10-7,
KRTAP10-8, KRTAP10-9, KRTAP12-1, KRTAP12-3, KRTAP12-5P, KRTAP13-1, KRTAP13-2, KRTAP13-3, KRTAP13-5P, KRTAP15-1, KRTAP16-1, KRTAP17-1, KRTAP19-1, KRTAP19-2, KRTAP19-3, KRTAP19-5, KRTAP19-7, KRTAP2-2, KRTAP2-3, KRTAP2-4, KRTAP20-1, KRTAP20-2, KRTAP20-3, KRTAP20-4, KRTAP21-2,
KRTAP29-1, KRTAP3-1, KRTAP4-16, KRTAP4-3, KRTAP4-6, KRTAP4-7, KRTAP4-8, KRTAP4-9, KRTAP5-11, KRTAP5-14P, KRTAP5-5, KRTAP5-8, KRTAP5-9, KRTAP5-AS1, KRTAP6-1, KRTAP6-2, KRTAP6-3, KRTAP8-1, KRTAP9-2, KRTAP9-3, KRTAP9-6, KRTAP9-8, KRTCAP2, KRTCAP3, KRTDAP,
KSR1, KSR2, KTI12, KTN1, KTN1-AS1, KU-MEL-3, KXD1, KY, KYAT1, KYAT3, KYNU, L1CAM, L1CAM-AS1, L2HGDH, L34079.3, L3HYPDH, L3MBTL1, L3MBTL2, L3MBTL3, L3MBTL4, L3MBTL4-AS1, LACC1, LACRT, LACTB, LACTB2,
LACTB2-AS1, LACTBL1, LAD1, LAG3, LAGE3, LAIR1, LAIR2, LAMA1, LAMA2, LAMA3, LAMA4, LAMA5, LAMA5-AS1, LAMB1, LAMB2, LAMB3, LAMB4, LAMC1, LAMC1-AS1, LAMC2, LAMC3, LAMP1, LAMP2, LAMP3, LAMP5-AS1,
LAMTOR1, LAMTOR2, LAMTOR3, LAMTOR4, LAMTOR5, LAMTOR5-AS1, LANCL1, LANCL2, LANCL3, LAP3, LAP3P1, LAPTM4A, LAPTM4B, LAPTM5, LARGE-AS1, LARGE1, LARGE1-AS1, LARGE2, LARP1, LARP1B, LARP1BP2, LARP1BP3, LARP4, LARP4B, LARP4B-DT,
LARP6, LARP7, LARP7P4, LARS1, LARS2, LAS1L, LASP1, LAT, LAT2, LATS1, LATS2, LAX1, LAYN, LBH, LBHD1, LBP, LBR, LBX1-AS1, LBX2, LBX2-AS1, LCA5, LCA5L, LCAT, LCDR, LCE1A,
LCE1B, LCE1C, LCE1D, LCE1E, LCE2A, LCE2D, LCE3A, LCE4A, LCE6A, LCEP1, LCEP2, LCIIAR, LCK, LCLAT1, LCMT1, LCMT1-AS1, LCMT1-AS2, LCMT2, LCN1, LCN10, LCN12, LCN15, LCN2, LCN6, LCN8,
LCN9, LCNL1, LCOR, LCORL, LCP1, LCP2, LCT-AS1, LDAF1, LDAH, LDB1, LDB2, LDB3, LDC1P, LDHA, LDHAL6A, LDHAL6B, LDHB, LDHBP1, LDHBP3, LDHC, LDHD, LDLR, LDLRAD1, LDLRAD2, LDLRAD3,
LDLRAD4, LDLRAD4-AS1, LDLRAD4-AS3, LDLRAP1, LDOC1, LEAP2, LECT2, LEF1, LEF1-AS1, LEFTY1, LEFTY2, LEFTY3P, LEKR1, LELP1, LEMD1, LEMD1-AS1, LEMD1-DT, LEMD2, LEMD3, LENEP, LENG1, LENG8, LENG8-AS1, LENG9, LEO1,
LEPR, LEPROT, LEPROTL1, LERFS, LETM1, LETM1P1, LETM2, LETMD1, LETR1, LFNG, LGALS1, LGALS12, LGALS2, LGALS3, LGALS3BP, LGALS4, LGALS7, LGALS7B, LGALS8, LGALS8-AS1, LGALS9, LGALS9C, LGALSL, LGI1, LGI2,
LGI3, LGI4, LGMN, LGR4, LGR4-AS1, LGR5, LGR6, LGSN, LHB, LHCGR, LHFPL1, LHFPL2, LHFPL3, LHFPL3-AS1, LHFPL4, LHFPL5, LHFPL6, LHFPL7, LHPP, LHX1, LHX1-DT, LHX2, LHX2-AS1, LHX4, LHX6,
LHX8, LHX9, LIAS, LIAT1, LIF, LIF-AS1, LIF-AS2, LIFR, LIFR-AS1, LIG1, LIG3, LIG4, LILRA1, LILRA2, LILRA4, LILRA5, LILRA6, LILRB1, LILRB2, LILRB3, LILRB4, LILRB5, LILRP2, LIM2, LIMA1,
LIMCH1, LIMD1, LIMD2, LIME1, LIMK1, LIMK2, LIMK2P1, LIMS1, LIMS1-AS1, LIMS2, LIN28B, LIN28B-AS1, LIN37, LIN52, LIN54, LIN7B, LIN7C, LIN9, LINC-PINT, LINC-ROR, LINC00028, LINC00052, LINC00106, LINC00112, LINC00113,
LINC00114, LINC00158, LINC00160, LINC00161, LINC00165, LINC00173, LINC00174, LINC00184, LINC00189, LINC00200, LINC00208, LINC00216, LINC00229, LINC00237, LINC00239, LINC00240, LINC00242, LINC00243, LINC00244, LINC00254, LINC00261, LINC00272, LINC00278, LINC00301, LINC00303,
LINC00304, LINC00310, LINC00311, LINC00316, LINC00317, LINC00323, LINC00327, LINC00334, LINC00336, LINC00339, LINC00343, LINC00347, LINC00354, LINC00355, LINC00358, LINC00362, LINC00365, LINC00393, LINC00396, LINC00397, LINC00410, LINC00424, LINC00426, LINC00448, LINC00452,
LINC00454, LINC00457, LINC00460, LINC00463, LINC00466, LINC00467, LINC00471, LINC00472, LINC00473, LINC00474, LINC00477, LINC00479, LINC00484, LINC00485, LINC00486, LINC00487, LINC00488, LINC00491, LINC00492, LINC00494, LINC00501, LINC00504, LINC00506, LINC00507, LINC00513,
LINC00515, LINC00517, LINC00520, LINC00523, LINC00528, LINC00533, LINC00536, LINC00538, LINC00539, LINC00540, LINC00543, LINC00547, LINC00552, LINC00560, LINC00564, LINC00567, LINC00570, LINC00574, LINC00578, LINC00583, LINC00587, LINC00589, LINC00592, LINC00601, LINC00602,
LINC00604, LINC00605, LINC00607, LINC00609, LINC00612, LINC00613, LINC00616, LINC00618, LINC00619, LINC00620, LINC00624, LINC00628, LINC00629, LINC00632, LINC00635, LINC00636, LINC00639, LINC00640, LINC00641, LINC00642, LINC00652, LINC00656, LINC00658, LINC00659, LINC00661,
LINC00662, LINC00664, LINC00665, LINC00667, LINC00668, LINC00670, LINC00680, LINC00682, LINC00685, LINC00687, LINC00689, LINC00690, LINC00698, LINC00703, LINC00705, LINC00706, LINC00707, LINC00710, LINC00838, LINC00839, LINC00845, LINC00847, LINC00853, LINC00856, LINC00857,
LINC00861, LINC00862, LINC00863, LINC00867, LINC00868, LINC00869, LINC00870, LINC00877, LINC00879, LINC00881, LINC00885, LINC00886, LINC00892, LINC00896, LINC00898, LINC00901, LINC00904, LINC00906, LINC00907, LINC00908, LINC00910, LINC00911, LINC00917, LINC00919, LINC00921,
LINC00922, LINC00926, LINC00927, LINC00928, LINC00929, LINC00933, LINC00934, LINC00937, LINC00939, LINC00940, LINC00941, LINC00943, LINC00954, LINC00957, LINC00958, LINC00964, LINC00967, LINC00968, LINC00972, LINC00973, LINC00974, LINC00989, LINC00996, LINC01003, LINC01005,
LINC01007, LINC01010, LINC01011, LINC01012, LINC01013, LINC01014, LINC01015, LINC01016, LINC01018, LINC01020, LINC01022, LINC01028, LINC01036, LINC01038, LINC01043, LINC01053, LINC01056, LINC01066, LINC01072, LINC01074, LINC01082, LINC01087, LINC01089, LINC01090, LINC01091,
LINC01093, LINC01095, LINC01097, LINC01098, LINC01100, LINC01101, LINC01104, LINC01107, LINC01108, LINC01109, LINC01111, LINC01115, LINC01116, LINC01117, LINC01121, LINC01124, LINC01126, LINC01128, LINC01132, LINC01133, LINC01134, LINC01139, LINC01140, LINC01142, LINC01143,
LINC01144, LINC01145, LINC01148, LINC01149, LINC01152, LINC01159, LINC01162, LINC01164, LINC01168, LINC01169, LINC01176, LINC01179, LINC01191, LINC01192, LINC01194, LINC01198, LINC01201, LINC01204, LINC01205, LINC01206, LINC01210, LINC01215, LINC01217, LINC01224, LINC01227,
LINC01228, LINC01229, LINC01231, LINC01234, LINC01235, LINC01239, LINC01241, LINC01249, LINC01250, LINC01251, LINC01254, LINC01255, LINC01257, LINC01258, LINC01259, LINC01260, LINC01262, LINC01264, LINC01267, LINC01270, LINC01271, LINC01273, LINC01275, LINC01276, LINC01278,
LINC01280, LINC01283, LINC01284, LINC01285, LINC01287, LINC01290, LINC01291, LINC01293, LINC01303, LINC01305, LINC01307, LINC01315, LINC01317, LINC01322, LINC01331, LINC01332, LINC01333, LINC01336, LINC01339, LINC01342, LINC01345, LINC01347, LINC01348, LINC01350, LINC01353,
LINC01354, LINC01356, LINC01359, LINC01361, LINC01362, LINC01363, LINC01366, LINC01376, LINC01381, LINC01391, LINC01392, LINC01393, LINC01397, LINC01398, LINC01399, LINC01409, LINC01410, LINC01411, LINC01414, LINC01419, LINC01426, LINC01429, LINC01431, LINC01432, LINC01435,
LINC01436, LINC01443, LINC01444, LINC01446, LINC01447, LINC01448, LINC01449, LINC01451, LINC01455, LINC01460, LINC01465, LINC01467, LINC01470, LINC01471, LINC01477, LINC01479, LINC01480, LINC01482, LINC01483, LINC01484, LINC01485, LINC01487, LINC01492, LINC01497, LINC01500,
LINC01501, LINC01502, LINC01503, LINC01504, LINC01505, LINC01506, LINC01508, LINC01511, LINC01513, LINC01516, LINC01518, LINC01523, LINC01524, LINC01525, LINC01526, LINC01531, LINC01535, LINC01537, LINC01547, LINC01550, LINC01551, LINC01554, LINC01555, LINC01558, LINC01559,
LINC01562, LINC01564, LINC01565, LINC01567, LINC01569, LINC01572, LINC01582, LINC01584, LINC01585, LINC01586, LINC01587, LINC01589, LINC01592, LINC01593, LINC01600, LINC01603, LINC01605, LINC01606, LINC01607, LINC01609, LINC01611, LINC01613, LINC01614, LINC01619, LINC01623,
LINC01625, LINC01629, LINC01635, LINC01637, LINC01638, LINC01639, LINC01641, LINC01656, LINC01664, LINC01665, LINC01667, LINC01668, LINC01671, LINC01679, LINC01681, LINC01682, LINC01684, LINC01686, LINC01690, LINC01694, LINC01695, LINC01697, LINC01703, LINC01704, LINC01708,
LINC01711, LINC01716, LINC01717, LINC01718, LINC01721, LINC01728, LINC01730, LINC01732, LINC01736, LINC01737, LINC01738, LINC01739, LINC01741, LINC01742, LINC01743, LINC01745, LINC01748, LINC01750, LINC01751, LINC01757, LINC01758, LINC01762, LINC01767, LINC01770, LINC01774,
LINC01775, LINC01776, LINC01777, LINC01778, LINC01779, LINC01780, LINC01781, LINC01783, LINC01790, LINC01794, LINC01797, LINC01800, LINC01805, LINC01806, LINC01811, LINC01812, LINC01815, LINC01816, LINC01818, LINC01819, LINC01821, LINC01823, LINC01826, LINC01827, LINC01829,
LINC01830, LINC01833, LINC01837, LINC01840, LINC01843, LINC01844, LINC01849, LINC01852, LINC01854, LINC01856, LINC01858, LINC01859, LINC01861, LINC01864, LINC01870, LINC01871, LINC01872, LINC01874, LINC01876, LINC01878, LINC01886, LINC01888, LINC01890, LINC01892, LINC01893,
LINC01895, LINC01898, LINC01902, LINC01905, LINC01907, LINC01909, LINC01910, LINC01914, LINC01915, LINC01919, LINC01920, LINC01923, LINC01925, LINC01928, LINC01929, LINC01931, LINC01932, LINC01933, LINC01940, LINC01941, LINC01944, LINC01946, LINC01947, LINC01950, LINC01951,
LINC01954, LINC01956, LINC01957, LINC01960, LINC01962, LINC01964, LINC01968, LINC01970, LINC01972, LINC01973, LINC01978, LINC01979, LINC01987, LINC01988, LINC01989, LINC01990, LINC01992, LINC01993, LINC01998, LINC01999, LINC02002, LINC02003, LINC02009, LINC02010, LINC02013,
LINC02014, LINC02015, LINC02016, LINC02017, LINC02018, LINC02022, LINC02023, LINC02026, LINC02028, LINC02029, LINC02037, LINC02039, LINC02040, LINC02044, LINC02048, LINC02052, LINC02054, LINC02055, LINC02059, LINC02064, LINC02066, LINC02068, LINC02069, LINC02070, LINC02071,
LINC02078, LINC02083, LINC02090, LINC02093, LINC02098, LINC02099, LINC02102, LINC02104, LINC02105, LINC02107, LINC02111, LINC02112, LINC02118, LINC02120, LINC02123, LINC02125, LINC02126, LINC02128, LINC02130, LINC02135, LINC02139, LINC02141, LINC02142, LINC02145, LINC02149,
LINC02153, LINC02154, LINC02159, LINC02160, LINC02166, LINC02167, LINC02168, LINC02169, LINC02172, LINC02175, LINC02179, LINC02192, LINC02193, LINC02199, LINC02200, LINC02201, LINC02202, LINC02205, LINC02209, LINC02210, LINC02210-CRHR1, LINC02212, LINC02213, LINC02217, LINC02218,
LINC02219, LINC02221, LINC02223, LINC02226, LINC02227, LINC02230, LINC02231, LINC02232, LINC02236, LINC02239, LINC02240, LINC02241, LINC02242, LINC02243, LINC02245, LINC02248, LINC02249, LINC02251, LINC02253, LINC02257, LINC02259, LINC02262, LINC02264, LINC02265, LINC02266,
LINC02268, LINC02269, LINC02270, LINC02273, LINC02274, LINC02275, LINC02276, LINC02279, LINC02280, LINC02281, LINC02282, LINC02285, LINC02288, LINC02289, LINC02290, LINC02292, LINC02293, LINC02303, LINC02304, LINC02305, LINC02316, LINC02317, LINC02321, LINC02323, LINC02324,
LINC02325, LINC02328, LINC02331, LINC02343, LINC02345, LINC02352, LINC02356, LINC02360, LINC02361, LINC02363, LINC02366, LINC02367, LINC02369, LINC02371, LINC02372, LINC02377, LINC02380, LINC02389, LINC02391, LINC02392, LINC02395, LINC02396, LINC02401, LINC02404, LINC02408,
LINC02410, LINC02411, LINC02418, LINC02420, LINC02421, LINC02426, LINC02430, LINC02433, LINC02434, LINC02443, LINC02453, LINC02454, LINC02458, LINC02461, LINC02464, LINC02465, LINC02466, LINC02470, LINC02471, LINC02473, LINC02475, LINC02476, LINC02481, LINC02482, LINC02487,
LINC02491, LINC02499, LINC02501, LINC02506, LINC02517, LINC02518, LINC02519, LINC02521, LINC02522, LINC02524, LINC02525, LINC02530, LINC02532, LINC02539, LINC02541, LINC02545, LINC02547, LINC02550, LINC02552, LINC02554, LINC02561, LINC02569, LINC02572, LINC02577, LINC02579,
LINC02582, LINC02583, LINC02587, LINC02590, LINC02593, LINC02594, LINC02596, LINC02608, LINC02609, LINC02610, LINC02611, LINC02612, LINC02613, LINC02614, LINC02615, LINC02617, LINC02620, LINC02623, LINC02624, LINC02633, LINC02639, LINC02641, LINC02642, LINC02643, LINC02644,
LINC02649, LINC02652, LINC02658, LINC02662, LINC02665, LINC02669, LINC02671, LINC02673, LINC02674, LINC02676, LINC02683, LINC02684, LINC02688, LINC02693, LINC02702, LINC02703, LINC02709, LINC02711, LINC02715, LINC02716, LINC02719, LINC02720, LINC02722, LINC02723, LINC02724,
LINC02728, LINC02730, LINC02731, LINC02733, LINC02735, LINC02737, LINC02739, LINC02742, LINC02744, LINC02746, LINC02747, LINC02749, LINC02751, LINC02753, LINC02755, LINC02756, LINC02757, LINC02760, LINC02761, LINC02762, LINC02763, LINC02764, LINC02766, LINC02774, LINC02777,
LINC02783, LINC02784, LINC02789, LINC02790, LINC02791, LINC02798, LINC02800, LINC02803, LINC02809, LINC02815, LINC02817, LINC02818, LINC02823, LINC02828, LINC02829, LINC02831, LINC02833, LINC02840, LINC02841, LINC02843, LINC02844, LINC02845, LINC02846, LINC02848, LINC02851,
LINC02860, LINC02863, LINC02868, LINC02869, LINC02870, LINC02872, LINC02873, LINC02875, LINC02880, LINC02882, LINC02884, LINC02889, LINC02893, LINC02897, LINC02898, LINC02899, LINC02900, LINC02901, LINC02902, LINC02906, LINC02908, LINC02909, LINC02912, LINC02915, LINC02920,
LINC02927, LINC02930, LINC02931, LINC02932, LINC02941, LINC02944, LINC02945, LINC02947, LINC02950, LINC02951, LINC02953, LINC02954, LINC02955, LINC02957, LINC02958, LINC02961, LINC02963, LINC02965, LINC02971, LINC02980, LINC02981, LINC02982, LINC02983, LINC02984, LINC02985,
LINC02987, LINC02990, LINC02991, LINC02997, LINC03002, LINC03007, LINC03008, LINC03009, LINC03011, LINC03013, LINC03014, LINC03015, LINC03016, LINC03017, LINC03019, LINC03020, LINC03021, LINC03023, LINC03033, LINC03034, LINC03036, LINC03040, LINC03046, LINC03048, LINC03050,
LINC03051, LINC03052, LINC03053, LINC03057, LINC03062, LINC03063, LINC03064, LINC03065, LINC03070, LINC03078, LINC03082, LINC03084, LINC03093, LINC03099, LINC03100, LINC03102, LINC03103, LINC03106, LINC03107, LINC03121, LINC03122, LINC03125, LINC03126, LINC03129, LINC03133,
LINC03135, LINC03140, LINC03143, LINC03146, LINC03152, LINC03209, LINC03227, LINC03235, LINGO1, LINGO1-AS1, LINGO1-AS3, LINGO3, LINGO4, LINS1, LIPA, LIPC, LIPC-AS1, LIPE, LIPF, LIPG, LIPH, LIPK, LIPM, LIPT1, LIPT2,
LIPT2-AS1, LITAF, LITAFD, LITATS1, LIX1L, LIX1L-AS1, LL0XNC01-250H12.3, LLGL1, LLGL2, LLPH, LLPH-DT, LMAN1, LMAN1L, LMAN2, LMAN2L, LMBR1, LMBR1L, LMBRD1, LMBRD2, LMCD1, LMF1, LMF1-AS1, LMF2, LMLN, LMNA,
LMNB1, LMNB1-DT, LMNB2, LMNTD1, LMNTD2, LMO1, LMO2, LMO3, LMO4, LMO7, LMO7-AS1, LMOD1, LMOD2, LMOD3, LMTK1, LMTK2, LMTK3, LMX1A, LMX1B, LMX1B-DT, LNC-LBCS, LNC-RHL1, LNCATV, LNCBRM, LNCMB1,
LNCMB2, LNCOC1, LNCOG, LNCTAM34A, LNP1, LNPEP, LNPK, LNX1, LNX1-AS1, LNX1-AS2, LNX2, LOC100127917, LOC100128059, LOC100128079, LOC100128093, LOC100128293, LOC100128362, LOC100128373, LOC100128548, LOC100128655, LOC100128770, LOC100128833, LOC100128939, LOC100128993, LOC100129215,
LOC100129276, LOC100129367, LOC100129422, LOC100129434, LOC100129456, LOC100129527, LOC100129589, LOC100129607, LOC100129734, LOC100129844, LOC100130137, LOC100130177, LOC100130268, LOC100130357, LOC100130548, LOC100130587, LOC100130602, LOC100130612, LOC100130714, LOC100130748, LOC100130801, LOC100131041, LOC100131348, LOC100131496, LOC100131736,
LOC100131785, LOC100131939, LOC100132172, LOC100132834, LOC100133225, LOC100133252, LOC100271832, LOC100286962, LOC100287014, LOC100287148, LOC100287243, LOC100287290, LOC100287355, LOC100287430, LOC100287498, LOC100287808, LOC100288001, LOC100288097, LOC100288123, LOC100288172, LOC100288484, LOC100288510, LOC100288590, LOC100288637, LOC100289206,
LOC100289230, LOC100289470, LOC100289479, LOC100418885, LOC100418888, LOC100418959, LOC100418961, LOC100418965, LOC100419046, LOC100419073, LOC100419092, LOC100419293, LOC100419318, LOC100419356, LOC100419447, LOC100419503, LOC100419572, LOC100419616, LOC100419644, LOC100419654, LOC100419668, LOC100419700, LOC100419704, LOC100419716, LOC100419741,
LOC100419774, LOC100419830, LOC100419851, LOC100419861, LOC100419928, LOC100419960, LOC100419977, LOC100420008, LOC100420052, LOC100420057, LOC100420066, LOC100420089, LOC100420214, LOC100420247, LOC100420321, LOC100420347, LOC100420423, LOC100420424, LOC100420532, LOC100420642, LOC100420647, LOC100420658, LOC100420680, LOC100420683, LOC100420742,
LOC100420746, LOC100420801, LOC100420803, LOC100420864, LOC100420880, LOC100420944, LOC100420966, LOC100420981, LOC100420983, LOC100420990, LOC100421093, LOC100421100, LOC100421116, LOC100421126, LOC100421141, LOC100421142, LOC100421158, LOC100421173, LOC100421202, LOC100421257, LOC100421259, LOC100421273, LOC100421308, LOC100421330, LOC100421336,
LOC100421343, LOC100421347, LOC100421364, LOC100421400, LOC100421465, LOC100421468, LOC100421646, LOC100421658, LOC100421667, LOC100421673, LOC100421674, LOC100421751, LOC100421775, LOC100421787, LOC100421808, LOC100421842, LOC100421868, LOC100421910, LOC100422106, LOC100422188, LOC100422225, LOC100422267, LOC100422300, LOC100422382, LOC100422398,
LOC100422399, LOC100422418, LOC100422441, LOC100422493, LOC100422497, LOC100422519, LOC100422528, LOC100422548, LOC100422549, LOC100422587, LOC100422622, LOC100422641, LOC100422687, LOC100500719, LOC100505774, LOC100505942, LOC100505985, LOC100506235, LOC100506271, LOC100506405, LOC100506444, LOC100506474, LOC100506869, LOC100507053, LOC100507250,
LOC100507336, LOC100507562, LOC100533622, LOC100533631, LOC100533643, LOC100533653, LOC100533667, LOC100533677, LOC100533679, LOC100533852, LOC100631243, LOC100652758, LOC100652967, LOC100859919, LOC100887072, LOC100887080, LOC100967223, LOC100996437, LOC100996660, LOC101059974, LOC101060000, LOC101060035, LOC101060042, LOC101926907, LOC101926908,
LOC101926956, LOC101926964, LOC101927018, LOC101927020, LOC101927089, LOC101927141, LOC101927143, LOC101927164, LOC101927188, LOC101927237, LOC101927253, LOC101927259, LOC101927269, LOC101927344, LOC101927358, LOC101927377, LOC101927410, LOC101927413, LOC101927450, LOC101927468, LOC101927495, LOC101927511, LOC101927551, LOC101927557, LOC101927572,
LOC101927588, LOC101927608, LOC101927609, LOC101927657, LOC101927661, LOC101927687, LOC101927690, LOC101927702, LOC101927708, LOC101927727, LOC101927769, LOC101927793, LOC101927822, LOC101927825, LOC101927839, LOC101927845, LOC101927847, LOC101927896, LOC101927993, LOC101928008, LOC101928009, LOC101928014, LOC101928053, LOC101928087, LOC101928093,
LOC101928253, LOC101928266, LOC101928295, LOC101928335, LOC101928372, LOC101928389, LOC101928417, LOC101928450, LOC101928475, LOC101928499, LOC101928525, LOC101928532, LOC101928565, LOC101928618, LOC101928627, LOC101928628, LOC101928682, LOC101928708, LOC101928782, LOC101928796, LOC101928797, LOC101928819, LOC101928881, LOC101928893, LOC101928894,
LOC101928924, LOC101928952, LOC101928965, LOC101928994, LOC101929021, LOC101929073, LOC101929104, LOC101929106, LOC101929268, LOC101929269, LOC101929270, LOC101929297, LOC101929305, LOC101929408, LOC101929413, LOC101929457, LOC101929470, LOC101929488, LOC101929494, LOC101929536, LOC101929538, LOC101929566, LOC101929577, LOC101929609, LOC101929657,
LOC101929698, LOC101929718, LOC101930028, LOC101930100, LOC101930276, LOC102467226, LOC102546299, LOC102723305, LOC102723324, LOC102723335, LOC102723413, LOC102723544, LOC102723566, LOC102723670, LOC102723690, LOC102723701, LOC102723708, LOC102723831, LOC102723834, LOC102723878, LOC102723896, LOC102723971, LOC102724023, LOC102724087, LOC102724159,
LOC102724178, LOC102724220, LOC102724323, LOC102724446, LOC102724479, LOC102724551, LOC102724594, LOC102724624, LOC102724700, LOC102724768, LOC102724849, LOC102724877, LOC105274304, LOC105369147, LOC105369165, LOC105369167, LOC105369187, LOC105369306, LOC105369329, LOC105369558, LOC105369595, LOC105369728, LOC105369736, LOC105369885, LOC105369908,
LOC105369911, LOC105370024, LOC105370047, LOC105370061, LOC105370103, LOC105370185, LOC105370409, LOC105370455, LOC105370460, LOC105370489, LOC105370532, LOC105370586, LOC105370645, LOC105370670, LOC105370769, LOC105370777, LOC105370787, LOC105370792, LOC105370887, LOC105370921, LOC105370941, LOC105370947, LOC105370969, LOC105370997, LOC105371006,
LOC105371022, LOC105371046, LOC105371062, LOC105371083, LOC105371129, LOC105371200, LOC105371240, LOC105371279, LOC105371335, LOC105371430, LOC105371508, LOC105371559, LOC105371574, LOC105371597, LOC105371712, LOC105371734, LOC105371735, LOC105371757, LOC105371773, LOC105371789, LOC105371824, LOC105371887, LOC105371899, LOC105371956, LOC105371993
